# Generalized anxiety disorder

Organism: Homo sapiens
Source: Enrichr library Jensen DISEASES
Set type: genes associated with a disease
Resource: http://diseases.jensenlab.org/

Genes (17):
CRHR1, RGS2, CRH, WASF2, CTU2, GAD2, HTR7, MIR4505, USP39, SLC6A4, ASIC1, SRGN, HTR2C, DYNLL2, NBAS, GRAP2, HTR2A
